Organism: Xenopus tropicalis
Source: Alliance of Genome Resources disease annotations
Evidence codes: IEA electronic annotation

Associated genes (1):
- slc7a5 (solute carrier family 7 member 5): marker via orthology, IEA based on SLC7A5 (Hsa)

Further genes annotated to more specific terms (131):
- abcc2 (ATP binding cassette subfamily C member 2)
- adrb2 (adrenoceptor beta 2)
- alb (albumin)
- alox5 (arachidonate 5-lipoxygenase)
- anxa2 (annexin A2)
- apc (adenomatous polyposis coli)
- apoa1 (apolipoprotein A-I)
- arid1a (AT-rich interaction domain 1A)
- asph (aspartate beta-hydroxylase)
- atg101 (autophagy related 101)
- bap1 (BRCA1 associated deubiquitinase 1)
- becn1 (beclin 1, autophagy related)
- braf (B-Raf proto-oncogene, serine/threonine kinase)
- cdkn2b (cyclin-dependent kinase inhibitor 2B)
- cst8 (cystatin-C)
- cycs (cytochrome c, somatic)
- cyct (cytochrome c, testis)
- epo (erythropoietin)
- epor (erythropoietin receptor)
- ezh2 (enhancer of zeste 2 polycomb repressive complex 2 subunit)
- fas (Fas cell surface death receptor)
- faslg (Fas ligand)
- fgf2 (fibroblast growth factor 2)
- foxp3 (forkhead box P3)
- fscn1 (fascin actin-bundling protein 1)
- fut1 (fucosyltransferase 1 (H blood group))
- fut2 (fucosyltransferase 2 (H blood group))
- gata6 (GATA binding protein 6)
- gstm1 (glutathione S-transferase mu 1)
- hdac6 (histone deacetylase 6)
- hgf (hepatocyte growth factor)
- hsp90aa1 (heat shock protein 90kDa alpha family class A member 1)
- hsp90ab1 (heat shock protein 90kDa alpha family class B member 1)
- idh1 (isocitrate dehydrogenase 1 (NADP+))
- idh2 (isocitrate dehydrogenase 2 (NADP+), mitochondrial)
- il1r2 (interleukin 1 receptor type 2)
- il4r (interleukin 4 receptor)
- il6 (interleukin 6)
- ins (insulin)
- kit (KIT proto-oncogene receptor tyrosine kinase)
- kmt2c (lysine methyltransferase 2C)
- kras (KRAS proto-oncogene, GTPase)
- krt7 (keratin 7)
- LOC100485197 (mucin-2)
- LOC100485319 (mucin-4)
- LOC100485356 (mucin-2)
- LOC100485405 (mucin-2)
- LOC100487812 (galactoside 2-alpha-L-fucosyltransferase 2)
- LOC100488106 (peptidyl-prolyl cis-trans isomerase)
- LOC100490280 (mucin-2)
- LOC100490385 (glutathione S-transferase P 1)
- LOC100492329 (mucin-2)
- LOC100494747 (mucin-2)
- LOC100495232 (mucin-3B)
- LOC100495470 (mucin-5AC)
- LOC100497569 (galactoside 2-alpha-L-fucosyltransferase 2)
- LOC100497756 (mucin-2)
- LOC100498083 (trypsin)
- LOC100498223 (mucin-2)
- LOC100498375 (mucin-2)
- LOC101730710 (glutathione S-transferase P 1)
- LOC101730924 (trypsin)
- LOC101730988 (trypsin)
- LOC105945797 (trypsin)
- LOC105948365 (uncharacterized LOC105948365)
- LOC108647333 (mucin-2-like)
- LOC116406450 (trypsin-like)
- LOC116409832 (mucin-3B-like)
- LOC116412004 (mucin-16-like)
- LOC116412104 (trypsin-like)
- LOC496623 (uncharacterized LOC496623)
- lrp1b (LDL receptor related protein 1B)
- mdm2 (MDM2 proto-oncogene)
- met (MET proto-oncogene, receptor tyrosine kinase)
- mgmt (O-6-methylguanine-DNA methyltransferase)
- mki67 (marker of proliferation Ki-67)
- mmp2 (matrix metallopeptidase 2)
- mmp9.2 (matrix metallopeptidase 9 gene 2)
- mthfr (methylenetetrahydrofolate reductase (NAD(P)H))
- muc1 (mucin 1, cell surface associated)
- muc17 (mucin-3B-like)
- muc2 (mucin 2, oligomeric mucus/gel-forming)
- muc4 (mucin 4, cell surface associated)
- muc4.2 (mucin 4 gene 2)
- muc5ac (mucin 5AC, oligomeric mucus/gel-forming)
- muc6 (mucin 6, oligomeric mucus/gel-forming)
- ncam1 (neural cell adhesion molecule 1)
- nos2 (nitric oxide synthase 2)
- notch1 (notch 1 receptor)
- nr1h4 (nuclear receptor subfamily 1 group H member 4)
- ogg1 (8-oxoguanine DNA glycosylase)
- osbp2 (oxysterol binding protein 2)
- panx2 (pannexin 2)
- pawr (PRKC, apoptosis, WT1, regulator)
- pbrm1 (polybromo 1)
- pir (pirin)
- ppia (peptidylprolyl isomerase A (cyclophilin A))
- ppp3ca (protein phosphatase 3, catalytic subunit, alpha isozyme)
- prex2 (phosphatidylinositol-3,4,5-trisphosphate-dependent Rac exchange factor 2)
- prss1 (serine protease 1)
- prss2 (serine protease 2)
- prss56 (serine protease 56)
- pten (phosphatase and tensin homolog)
- ptgds (prostaglandin D2 synthase)
- ptgs2 (prostaglandin-endoperoxide synthase 2)
- rac1 (Rac family small GTPase 1)
- rassf8 (Ras association (RalGDS/AF-6) domain family (N-terminal) member 8)
- rnf43 (ring finger protein 43)
- runx1 (RUNX family transcription factor 1)
- runx3 (RUNX family transcription factor 3)
- slc4a4 (solute carrier family 4 member 4)
- slc60a1 (solute carrier family 60 member 1)
- smad4 (SMAD family member 4)
- socs3 (suppressor of cytokine signaling 3)
- sox17a (SRY-box 17 alpha)
- sox17b (SRY (sex determining region Y)-box 17 beta, gene 1)
- sox2 (SRY-box 2)
- tep1 (telomerase associated protein 1)
- tgfb1 (transforming growth factor beta 1)
- tgfbr2 (transforming growth factor beta receptor 2)
- thbs1 (thrombospondin 1)
- tnc (tenascin C)
- try10 (trypsin 10)
- ttr (transthyretin)
- ugt1a1 (UDP glucuronosyltransferase 1 family, polypeptide A1)
- wdhd1 (WD repeat and HMG-box DNA binding protein 1)
- wnt9a (wingless-type MMTV integration site family member 9A)
- XB22062350 (provisional ortholog of N-acetyltransferase 2)
- XB5857568 (provisional ortholog of apolipoprotein A1)
- XB990108 (cystatin-like)
- xpo1 (exportin 1)

Disease: bile duct adenocarcinoma
A bile duct carcinoma that derives from epithelial cells of glandular origin.
Identifier: DOID:4896
Parent terms: is a adenocarcinoma; is a bile duct carcinoma
Child terms with annotated genes: extrahepatic bile duct adenocarcinoma (4); cholangiocarcinoma (132)
